ASCL4 (achaete-scute family bHLH transcription factor 4)
Homo sapiens, ChEA3, ARCHS4 co-expression library

Content: the 300 genes whose expression follows the factor's most closely across public RNA-seq samples

Co-expressed genes (300):
ZNF781, PIGPP4, OVCH1, SNAPC5P1, ZNF37CP, FGD6, PRDX2P2, OTUD7B, CLPSL2, APOOP1, RPL21P13, HERC2P7, HTR4, ACTG1P13, CFAP77, CEP78, CIPC, RPL21P122, PSMD12, NDUFA5, ZFP30, NSA2, FAM185BP, TTLL13, NKAP,
HPSE, SUMO4, SLC9D1, KCNJ14, FOXO1B, VTI1BP4, STSP1, HTN3, ZNF736, TAFA4, PABPC1P13, TRPC6P1, NPIPA2, SLC22A16, SUCLG2P4, LNP1, TXNDC12, EIF1AD, DPF3, ATP11A, USP9YP4, FCRL5, EEF1DP3, SRD5A1, PTPN14,
POTEC, LY6G6F, ZNF425, OR7D2, EPS15P1, ZNF863P, IL12RB2, CTXND1, NR1I3, FAM13A, CSTL1, ZNF37BP, MAPRE2, CPN2, ARHGEF10, ALG10, SPATA2P1, CLEC1B, SULT1B1, FAM111B, CROT, EEF1B2P3, RBM7, NUP133, HTRA4,
ASB4, PDCD6IPP2, CYP2U1, TEX35, VBP1, EFCAB6, ITGAD, PIBF1, SAGE2P, EPPIN, RBMY3AP, OR10AH1P, COL24A1, MYLK3, SCART1, DDX43P2, OFD1P3Y, DEFB108B, MED23, TIGD1, MTND4P5, HSPA8P11, COX6CP15, TMC2, ZNF560,
APOL6, ULBP1, ADAMTS6, UTP25, CTH, R3HDM2P1, GLIPR1L2, FBXO15, PMCHL1, CYP46A1, RPL37, SEL1L2, ANKRD36BP2, GABRR1, ASPA, VAV3, MTND3P2, POLR1G, NDUFB4P8, GAS2L2, TRIM51HP, TRAPPC3L, NANOGP1, NPIPA3, PFN1P2,
PTPRVP, AFF3, WFDC12, TPK1, JKAMPP1, FPR3, ANGEL2, ADAM32, SPATA6L, FGFR1OP2P1, ARMC8, ST6GAL2, EXOSC10, BCL2L15, XAF1, SIM1, BMS1P17, TMEM225, OR2A15P, MTCO1P9, RPL29P23, PSMD12P1, PLA2G5, H2BC26, GDF5-AS1,
UVSSA, ADGRF5, TMEM182, SETMAR, DNAH2, MLIP, ACP6, RPUSD2, IGKV2D-10, SLC4A1AP, ISM2, EYS, FBXO25, RASA4CP, KRT8P24, FRK, SEPTIN12, ZSCAN30, PRKAR2A, RPL21P7, USP43, LDHAL6CP, KCNE1, GRAMD4P1, SZT2,
HNF1B, MFN1, SSX6P, RASA4B, REST, DAW1, ZNF969P, OR7A19P, IGFL4, ZNF285, CCDC169, DENND2C, PDK3, PTPRM, TRAPPC12, CCDC122, ARPC3P5, GFOD2, YES1, SRSF12, NEK11, PDZD7, CNIH3, PTGIR, ATP9B,
SEC63P2, REPS2, TOGARAM2, HYPK, LIPC, SH2D6, SMIM31, TMEM229B, NXNL2, GOLGA8R, ATAD2, NOX5, TMEM62, OR51A5P, MIPOL1, VPS54, FER, TRIM43CP, ASB3, ATP10B, SPATA31A7, PCDHA4, IGHVII-53-1, WNK3, NDUFAF6,
GALNTL5, PHACTR3, TXK, AKR7L, UNC13B, ATE1, NOTCH2NLA, NAV3, TNRC18P1, SYAP1, XKR9, KCNV1, HAAO, OTUD6A, CPQ, WBP2NL, KCNE4, EBAG9, CLN5, TCTN1, STPG1, SSX13P, PRORY, SCML4, OR4X7P,
GNB1L, ZNF224, FAM227A, AACS, GLRA1, PUS7L, PDZRN3, HHAT, CENPBD2P, LGR5, ITGB1BP1, SLC9A4, WT1, MAP2K4P1, OR4A21P, TTC7B, KRTAP5-4, EFHC1, MIX23, ARFGEF1, AGBL2, TMT1A, VN1R71P, FPR2, ZNF280D,
OR2T35, ZFP41, ZNF19, SNAPC5, OR2T27, SFT2D2, DUX4L9, MTRF1L, NEDD4, ZNF680P1, PRDM7, GLRA3, SLC16A4, INTU, CFAP221, PM20D2, MYO5BP1, MAGEA13P, XCR1, TCF4, FAM186A, TRIM63, OPHN1, DAOA, CHD8
